Disease: Tietze's syndrome
Species: Rattus norvegicus
Database: Alliance of Genome Resources disease annotations
Description: A cartilage disease that is characterized by localized tenderness and non-suppurative swelling, typically associated with the 2nd or 3rd costal cartilages unilaterally caused by inflammation of one or more of the costal cartilages and that has symptom anterior chest pain.
Identifier: DOID:14021
Synonyms: costal chondritis; costalchondritis; costochondral junction syndrome; costochondritis; slipping rib syndrome; Tietze's disease
Parent terms: is a cartilage disease; is a syndrome
Evidence codes: IEA electronic annotation

Associated genes (1):
- Mitf (melanocyte inducing transcription factor): implicated via orthology, IEA based on MITF (Hsa)
